# LY 235959

Organism: Homo sapiens
Source: Probes & Drugs

Targets (7):
- GRIN1 (glutamate ionotropic receptor NMDA type subunit 1): biochemical pActivity 6.13
- GRIN2A (glutamate ionotropic receptor NMDA type subunit 2A): biochemical pActivity 6.13
- GRIN2B (glutamate ionotropic receptor NMDA type subunit 2B): biochemical pActivity 6.13
- GRIN2C (glutamate ionotropic receptor NMDA type subunit 2C): biochemical pActivity 6.13
- GRIN2D (glutamate ionotropic receptor NMDA type subunit 2D): biochemical pActivity 6.13
- GRIN3A (glutamate ionotropic receptor NMDA type subunit 3A): biochemical pActivity 6.13
- GRIN3B (glutamate ionotropic receptor NMDA type subunit 3B): biochemical pActivity 6.13
